# NodD2 iModulon

Organism: Bradyrhizobium diazoefficiens USDA 110
Source: iModulonDB, dataset modulome
Method: independent component analysis of an RNA expression compendium
Expression variance explained: 0.36%

Member genes:
- bsr2032
- blr2033
- bsl8208
- bll8223
- blr2035
- blr2028
- blr2062
- bsl0041
- blr2031
- blr2030
- blr2025
- blr2034
- bll2016
- blr2029
- bsr1863
- blr2024
- bsl2015
- blr2027
- bsl6345
- bll4771
- bll2335
- bll4253
- bll4254
- bsr1982
- blr8269
- blr4066
- blr2026
- blr4775
- bsr4668

Regulator: NodD2
Function: Nodulation
Category: Nitrogen
Overlap with the known regulon: precision 24%, recall 100%
